# calcium ion transport from cytosol to endoplasmic reticulum

Organism: Rattus norvegicus
Source: Gene Ontology annotations
Aspect: biological process
Evidence codes: ISO sequence orthology

The directed movement of calcium ion from cytosol to endoplasmic reticulum.

Genes annotated directly (2):
- Atp2a2 (ATPase sarcoplasmic/endoplasmic reticulum Ca2+ transporting 2): involved in, ISO
- Atp2a3 (ATPase sarcoplasmic/endoplasmic reticulum Ca2+ transporting 3): involved in, ISO

Identifier: GO:1903515
Parent terms: is a cytosol to endoplasmic reticulum transport; is a calcium ion transmembrane transport
